# PMC6547541-13059 2019 1713 MOESM2 ESM.xlsx-Betw DN-Unnamed 66

Organism: Homo sapiens
Source: Enrichr library Rummagene signatures
Set type: gene sets mined from supplementary tables of open-access papers
Resource: https://rummagene.com/

Labelled down (48):
- ZMIZ2 (zinc finger MIZ-type containing 2)
- SOD2 (superoxide dismutase 2)
- SMO (smoothened, frizzled class receptor)
- REL (REL proto-oncogene, NF-kB subunit)
- TCIRG1 (T cell immune regulator 1, ATPase H+ transporting V0 subunit a3)
- TICAM1 (TIR domain containing adaptor molecule 1)
- RBM14 (RNA binding motif protein 14)
- TCF3 (transcription factor 3)
- TTLL3 (tubulin tyrosine ligase like 3)
- TFE3 (transcription factor binding to IGHM enhancer 3)
- ZNF207 (zinc finger protein 207)
- PTPN22 (protein tyrosine phosphatase non-receptor type 22)
- RNF40 (ring finger protein 40)
- MICAL2 (microtubule associated monooxygenase, calponin and LIM domain containing 2)
- SEMA3E (semaphorin 3E)
- LMNA (lamin A/C)
- MUC1 (mucin 1, cell surface associated)
- SMAD6 (SMAD family member 6)
- ZNF219 (zinc finger protein 219)
- SLC9A1 (solute carrier family 9 member A1)
- RNF144A (ring finger protein 144A)
- RBM14-RBM4 (RBM14-RBM4 readthrough)
- MED12 (mediator complex subunit 12)
- RUNX1 (RUNX family transcription factor 1)
- PRDM16 (PR/SET domain 16)
- WDR5 (WD repeat domain 5)
- SNRNP70 (small nuclear ribonucleoprotein U1 subunit 70)
- TRIM25 (tripartite motif containing 25)
- NR1H2 (nuclear receptor subfamily 1 group H member 2)
- XRCC6 (X-ray repair cross complementing 6)
- SMAD1 (SMAD family member 1)
- MSX2 (msh homeobox 2)
- OTUD7B (OTU deubiquitinase 7B)
- PRLR (prolactin receptor)
- SAV1 (salvador family WW domain containing protein 1)
- SNX6 (sorting nexin 6)
- PIH1D1 (PIH1 domain containing 1)
- PSMD3 (proteasome 26S subunit, non-ATPase 3)
- RHOG (ras homolog family member G)
- PNMA2 (PNMA family member 2)
- PAWR (pro-apoptotic WT1 regulator)
- SMARCB1 (SWI/SNF related BAF chromatin remodeling complex subunit B1)
- SRPK1 (SRSF protein kinase 1)
- TRADD (TNFRSF1A associated via death domain)
- SCRT2 (scratch family transcriptional repressor 2)
- RTF1 (RTF1 homolog, Paf1/RNA polymerase II complex component)
- RELA (RELA proto-oncogene, NF-kB subunit)
- MECP2 (methyl-CpG binding protein 2)

Study: PMC6547541
